Organism: Homo sapiens
Source: KEA3, PIPs library
Content: binding partners predicted by PIPs

Interacting proteins (51):
JUN, PSMA3, ATR, SNRNP200, TBCB, CDK2, SF3B1, MCM7, CDC14B, PSMA4, SMC3, MCM2, TBCE, JAK2, MCM5, PSMA6, SNW1, JUNB, SNRPD1, CDC25A, MCM3, RNF113A, CDC25B, TUBA1B, SNRPB2,
PSMA2, ZAP70, SPEN, SNRPA, MAPK3, SMC1A, JUND, CDC6, PDGFRB, RBMX2, PSMA7, PSMA5, SF3B2, SNRPD3, MCM6, MCM4, CDC7, MAP2K2, DHX8, RPA1, CCNB1, NCK2, CDC25C, FZR1, POLA1,
CDK3

Kinase: PLK1 (polo like kinase 1)
